Set: PMC4813201 F1
Species: Homo sapiens
Database: Enrichr library PFOCR Pathways 2023
Study: PMC4813201
Set type: genes read from a pathway figure of a published paper
Resource: https://pfocr.wikipathways.org/

Genes (15):
- FOS (Fos proto-oncogene, AP-1 transcription factor subunit)
- JUN (Jun proto-oncogene, AP-1 transcription factor subunit)
- MYC (MYC proto-oncogene, bHLH transcription factor)
- CDC42 (cell division cycle 42)
- CP (ceruloplasmin)
- FYN (FYN proto-oncogene, Src family tyrosine kinase)
- SRC (SRC proto-oncogene, non-receptor tyrosine kinase)
- FADD (Fas associated via death domain)
- BAD (BCL2 associated agonist of cell death)
- MDM2 (MDM2 proto-oncogene)
- GRB2 (growth factor receptor bound protein 2)
- SMO (smoothened, frizzled class receptor)
- STAT3 (signal transducer and activator of transcription 3)
- APC (APC regulator of Wnt signaling pathway)
- BAX (BCL2 associated X, apoptosis regulator)
